Organism: Homo sapiens
Source: Gene Ontology annotations
Aspect: molecular function
Evidence codes: IDA direct assay

Genes annotated directly (1):
- AURKB (aurora kinase B): enables, IDA (has input H1-4; part of negative regulation of protein localization to chromatin) PMID:21511733

GO term: histone H1-4S27 kinase activity
Catalysis of the reaction: histone H1-4-serine (position 187) + ATP = histone H1-4-phosphoserine (position 187) + ADP.
Identifier: GO:0140197
Parent terms: is a protein serine/threonine kinase activity; is a histone H1 kinase activity
